Organism: Homo sapiens
Source: Enrichr library ARCHS4 Kinases Coexp
Set type: genes whose expression correlates most with the named gene across public RNA-seq samples
Resource: http://amp.pharm.mssm.edu/archs4

Genes (299):
ARHGEF15, ADAMTS7, EPHB4, HSPA12B, RPS6KA2, LYVE1, TAOK2, EHD2, SOX7, COL18A1, ARHGEF17, KIF1C, SNX9, BGN, ESAM, SYNPO, MMP2, PTPRB, LGALS4, LAMC1, CYBRD1, TSPAN15, ADAMDEC1, HHIP, PPFIBP1,
ADGRL4, SOX17, COL4A1, GJA4, PLXNA2, TMBIM1, MYO1C, CAVIN1, GALNT1, IGHA2, EXOC3L1, PRR15L, COL4A2, PTPRM, NIBAN2, SNED1, ARHGAP31, HTRA3, SHANK3, AOC1, VASH1, TIE1, RAMP2, RAMP3, LAMB2,
NUCB1, AQP1, BMPR2, CDH17, ROBO4, GASK1B, PCDH12, ITGA5, CD93, IL13RA1, MVP, BCL6B, RHOB, TGM2, TEK, PPP1R14D, PDGFRB, SASH1, MMRN1, HSPG2, CAPN5, FUT3, SCARF1, TM4SF18, TMEM255B,
FLT1, KRT20, CLRN3, CDX2, MYH9, CD109, NDST1, HEG1, WWTR1, DOCK1, CDC42BPB, NXPE1, FAM3D, SDCBP2, AC255361.1, DAB2IP, CA4, SOX18, CRIM1, HSD11B2, NOS3, NRP1, CLDN5, RASIP1, MYO1D,
MMP14, ECSCR, TGFBR2, CLDN23, APLN, PXDN, ADCY4, THSD1, EPAS1, NPR1, MISP, THBS1, DOCK6, TAX1BP3, JAG2, C1R, SELENON, PALM2AKAP2, KDR, MCAM, TRIM15, RRAS, SERPINE1, IGKV1-17, TNS2,
COL6A2, FLT4, ICAM2, NBL1, NOS2, CLEC14A, TXNDC5, PLXND1, CAV2, SPTBN1, DLL4, GIMAP8, CDC42EP5, SH3D19, FBLIM1, CHST1, MFAP4, H6PD, LRRC32, ITPRIPL2, TBC1D2B, TMEM54, TRIM31, NHERF2, SLCO2A1,
SFTPC, PGF, FAM43A, COL15A1, CALCRL, C1QTNF1, GPIHBP1, INF2, ZG16, DUOX2, SELENBP1, TNS1, SCARA5, IGFBP4, EMCN, MAOA, TSPAN9, GNG12, ESM1, ADGRA2, ALDH2, KIAA1671, NTN4, RRBP1, LAMB1,
MUC13, PXDC1, FGD5, DOCK4, DIPK2B, DCHS1, ADAM15, PLA2G4F, SELE, CLIC5, KANK2, CD9, EFNB2, ABI3BP, LAMA4, IGHV3-74, FZD4, GNA11, NXPE4, CEACAM1, LRP1, RHOJ, RHOC, ITGAV, SLC26A3,
RGS3, CEACAM7, CLCA4, EMP1, EDN1, PIGR, DLC1, MGLL, GRK5, TSPAN8, ATP8B1, RALB, SEMA3F, SHE, ADAM33, F2R, MUC12, FBLN2, MEDAG, AFAP1L1, PROCR, KANK3, ST6GALNAC1, HTR1B, BMX,
IL6ST, PCDH1, SEMA3G, GPA33, PEAR1, JCAD, FCGBP, LTBP2, LYPD8, RETSAT, IL1R1, THBD, HECW2, PHGR1, CTNND1, ECE1, SVEP1, AGER, IGHV3-15, KCTD12, PECAM1, LDB2, TMEM119, BCAR1, RBMS2,
ISX, CAV1, CDX1, LTBP4, C1orf115, CD151, ITLN1, MTUS1, FLNB, AQP8, ARAP3, C1QTNF5, ENG, EGFL7, PLVAP, HYAL2, TNXB, PLSCR4, EPS8L3, VWF, CAPN2, NID1, DOCK9, MMRN2, EHD4,
NOTCH4, PALMD, FABP1, PARVA, MS4A12, PDGFB, ENTPD8, BTNL3, ADGRF5, ANGPTL2, SRPX, FCN3, BMP6, LRP10, AHCYL2, SMTN, SHROOM4, CNOT12, VWFP1, EFEMP1, SFTPA1, MUC2, TINAGL1, GNG11

Set: ACVRL1 human kinase ARCHS4 coexpression
